Organism: Rattus norvegicus
Source: Alliance of Genome Resources disease annotations
Evidence codes: IEA electronic annotation

Associated genes (1):
- Aga (aspartylglucosaminidase): implicated via orthology, IEA based on AGA (Hsa), Aga (Mmu)

Disease: aspartylglucosaminuria
A lysosomal storage disease that is characterized by delayed speech at 2-3 years of age, has material basis in mutations in the AGA gene that result in the absence or shortage of the aspartylglucosaminidase enzyme in lysosomes, preventing the normal breakdown of glycoproteins.
Identifier: DOID:0050461
Synonyms: AGA deficiencies; AGA deficiency; AGU; aspartylglucosamidase (AGA) deficiency; aspartylglucosamidase deficiencies; aspartylglucosamidase deficiency
Parent terms: is a lysosomal storage disease
